# eosinophilic esophagitis

Organism: Homo sapiens
Source: DISEASES (Jensen lab), experiments channel; confidence from 1 to 5

An esophagitis characterized by inflammation involving eosinophils located in esophagus.

Genes annotated directly: confidence 1, TIGA (29):
LSM2 VARS1 C2 KLF13 ATP2C2 NUDT19 NEU1 COTL1 EHMT2 ANKRD27 MSH5 SAPCD1 CCNY CCDC71L INSL6 JAK2 HSPA1L HSPA1A EMSY RGS9BP VWA7 PDCD5 GJD4 SLC44A4 TRPM1
HSPA1B ZBTB12 XKR6 MEAK7

Genes annotated directly: confidence 2, TIGA (5):
- CAPN14 (calpain 14)
- EHD3 (EH domain containing 3)
- GALNT14 (polypeptide N-acetylgalactosaminyltransferase 14)
- TSLP (thymic stromal lymphopoietin)
- WDR36 (WD repeat domain 36)

Identifier: DOID:13922
Synonyms: EE; EOE1; EOE2; Eosinophilic Chronic Esophagitides; Eosinophilic Chronic Esophagitis; Eosinophilic Esophagitides
Parent terms: is a esophagitis; is a Eosinophilia; is a Immediate Hypersensitivity
